ZBTB12 (zinc finger and BTB domain containing 12)
Homo sapiens, ChEA3 tissue library, lung

Content: genes co-expressed with the factor in samples of this tissue

Co-expressed genes (300):
ZNF768, SPINDOC, MAZ, LSM14B, BAG6, EHMT2, TMEM198, FBXL19, RAC3, ANKRD13B, ASPNAT, SCRIB, MAGEF1, SOX12, PRRC2A, FBXO41, PODXL2, DBNDD1, HNRNPUL2-BSCL2, REPIN1, PRPF19, ZNF865, NT5DC2, MARCKSL1, CBX2,
RNF40, ATAD3A, GANAB, UBQLN4, U2AF2, GPRIN1, PATZ1, MEN1, TCF3, TUBB, TFDP1, B4GALNT4, PYCR1, SNRNP200, SAMD1, SSRP1, ZNF512B, HDGF, GDF1, NONO, HCN3, MAST2, CHERP, CTXN1, ATXN2L,
SMARCD1, CNOT3, TRAF7, TMEM201, NXPH4, SCAF1, SLC25A10, PCNX3, RABL6, NAT14, RECQL4, CDCA5, SMARCB1, TRIM28, NELFB, ZNF48, HIRA, MEX3A, MCM7, HNRNPL, MCM2, MTA2, TSSK5P, PRR36, UCK2,
RCC2, TBC1D16, VARS1, CELSR3, BRSK1, HNRNPA0, DVL1, SENP3, WIZ, ILF3, PAQR4, GIT1, KDM1A, SLC39A7, FBL, PELP1, AHCY, METTL13, BOP1, SMPD4, NLGN2, CCHCR1, MTA1, HDAC2, LLGL1,
ZNF598, MAGEA6, CBX1, PTMS, KLHL17, CARM1, SETD1A, SCAMP5, CADM4, TMEM132A, CENPB, CERS1, MACROD1, PLCB3, CTB-50L17.10, LRRC20, PHGDH, PIK3R2, KLC2, STRN4, LRRC45, WNK2, KLF16, SLC25A22, EFNA3,
BRSK2, LMNB2, CCAR2, GNAS, COPG2, ZMYND19, SHMT2, PPP1R14B, EIF3C, SLC2A4RG, MDC1, INA, ADGRL1, MAGEA3, CAMK2N2, CCDC92B, NACC1, RBM10, EEF1A1, CPSF1, RP11-22B23.2, ZNF282, ARHGAP39, BRPF3, TRAF4,
TCFL5, HCFC1, CBS, KIFC1, TTLL12, RNF26, GCN1, ZNF787, FOXK2, QSOX2, CIZ1, UBFD1, FBRSL1, RHBDL1, ZNF777, CATSPERQ, RPUSD1, TAF6L, EEF1G, YWHAG, C8orf82, TAF4, FAM168B, AGAP1, CTD-2318O12.1,
SART1, LMNB1, NIPSNAP1, PPP5C, XPO5, FOXM1, PRR22, SPTBN2, CAD, YBX1, ATXN7L3, RBM15B, SAPCD2, CCT3, MPP2, SBF1, POLD1, FOXO6, SEPHS1, RPLP0, LEMD2, DHRS11, FEN1, HNRNPA3, GTF2H4,
CEP131, LARP1, RAI1, SLC7A1, TBC1D10B, DUS1L, SH3BP4, UBTF, GMEB2, SAMD4B, KHDRBS1, CBX8, VPS37D, ENTR1, SMG7, KDM5C, HMGA1, MAGEA2, ACTG1, MGAT4B, ATAT1, FMC1-LUC7L2, LRFN4, RANGAP1, AKT1S1,
SMC1A, MEGF8, FSCN1, SMIM45, KHSRP, PLK1, HNRNPA1, DHX33, SGTA, PTBP1, IRAK1, PTPA, NR2F6, CLSTN1, MAPK8IP1, SLC29A2, RBBP8NL, CNP, ESPL1, ZNF488, TIMELESS, TRMT61A, CCDC106, AC024937.6, GSK3A,
ELFN2, ADGRB2, UBE2Q1, PFN2, ZCCHC3, TEDC2, BTBD2, CPSF7, SEPTIN3, DYNC2I2, NYAP1, CDC25A, DLST, HTATSF1, FAM171A2, SLC35B2, CPSF4, ZMYM3, EIF4G1, CELSR2, KLHDC3, ZWINT, ZSWIM9, HPDL, PIMREG,
TMEM250, ZC3H18, TCF19, E2F1, LIG1, ARHGEF19, MCM3, AIF1L, EPOP, KMT5C, ISOC2, SOX9, ASIC1, ZNF205, JADE3, PRR12, IPO5, DHX9, LOC102724560, CANT1, MEX3D, OBSL1, CLUH, MLST8, DROSHA
